# CEFSULODIN SODIUM

Organism: Homo sapiens
Source: DGIdb

Targets (8):
- FEN1 (flap structure-specific endonuclease 1): DTC
- GLS (glutaminase): DTC
- GRK2 (G protein-coupled receptor kinase 2): DTC
- KDM4A (lysine demethylase 4A): DTC
- PLK1 (polo like kinase 1): DTC
- POLI (DNA polymerase iota): DTC
- POLK (DNA polymerase kappa): DTC
- USP1 (ubiquitin specific peptidase 1): DTC
